positive regulation of mesenchymal stem cell proliferation
Mus musculus, Gene Ontology annotations

Any process that activates or increases the frequency, rate or extent of mesenchymal stem cell proliferation.

Identifier: GO:1902462
Synonyms: positive regulation of MSC proliferation; up regulation of mesenchymal stem cell proliferation; up regulation of MSC proliferation; up-regulation of mesenchymal stem cell proliferation; up-regulation of MSC proliferation; upregulation of mesenchymal stem cell proliferation
Parent terms: is a regulation of mesenchymal stem cell proliferation; is a positive regulation of stem cell proliferation
Regulates: positively regulates mesenchymal stem cell proliferation
Aspect: biological process
Evidence codes: IDA direct assay; IEA electronic annotation; ISO sequence orthology

Genes annotated directly (4):
- Bmp4 (bone morphogenetic protein 4): involved in, ISO
- Ltbp3 (latent transforming growth factor beta binding protein 3): involved in, ISO
- Prnp (prion protein): involved in, ISO; IEA
- Vegfc (vascular endothelial growth factor C): involved in, IDA PMID:26934950

Genes annotated directly: involved in, IEA; ISO (4):
- Ccne1 (cyclin E1)
- Fermt2 (fermitin family member 2)
- Tgfb1 (transforming growth factor, beta 1)
- Tgfbr1 (transforming growth factor, beta receptor I)
